MP:0005165 increased susceptibility to injury
Mus musculus, Enrichr library MGI Mammalian Phenotype 2017

Set type: genes associated with a phenotype

Genes (43):
- Abra (actin-binding Rho activating protein)
- Ahr (aryl-hydrocarbon receptor)
- Birc5 (baculoviral IAP repeat-containing 5)
- Ccn1 (cellular communication network factor 1)
- Cd19 (CD19 antigen)
- Cd274 (CD274 antigen)
- Cd2ap (CD2-associated protein)
- Cd55 (CD55 molecule, decay accelerating factor for complement)
- Cd59a (CD59a antigen)
- Cgn (cingulin)
- Cntf (ciliary neurotrophic factor)
- Col13a1 (collagen, type XIII, alpha 1)
- Dact3 (dishevelled-binding antagonist of beta-catenin 3)
- Cr2 (complement receptor 2)
- Fah (fumarylacetoacetate hydrolase)
- Gfap (glial fibrillary acidic protein)
- Gja5 (gap junction protein, alpha 5)
- Grm1 (glutamate receptor, metabotropic 1)
- Grn (granulin)
- Hspa5 (heat shock protein family A (Hsp70) member 5)
- Il27ra (interleukin 27 receptor, alpha)
- Itga1 (integrin alpha 1)
- Klhl20 (kelch-like 20)
- Litaf (LPS-induced TN factor)
- Lta (lymphotoxin A)
- Mgmt (O-6-methylguanine-DNA methyltransferase)
- Neb (nebulin)
- Pdgfrb (platelet derived growth factor receptor, beta polypeptide)
- Rdh13 (retinol dehydrogenase 13 (all-trans and 9-cis))
- REG1A
- Sftpb (surfactant associated protein B)
- Spp1 (secreted phosphoprotein 1)
- Slc22a4 (solute carrier family 22 (organic cation transporter), member 4)
- Socs1 (suppressor of cytokine signaling 1)
- Sod3 (superoxide dismutase 3, extracellular)
- Sspn (sarcospan)
- Stk38 (serine/threonine kinase 38)
- Tff2 (trefoil factor 2 (spasmolytic protein 1))
- Tff3 (trefoil factor 3, intestinal)
- THUMPD3-AS1
- Timp3 (tissue inhibitor of metalloproteinase 3)
- Tnf (tumor necrosis factor)
- Trpv1 (transient receptor potential cation channel, subfamily V, member 1)
